Organism: Homo sapiens
Source: Enrichr library GlyGen Glycosylated Proteins 2022
Set type: proteins carrying a glycan
Resource: https://www.glygen.org/

Genes (25):
- BST2 (bone marrow stromal cell antigen 2)
- CD276 (CD276 molecule)
- CD44 (CD44 molecule (IN blood group))
- CD46 (CD46 molecule)
- CD59 (CD59 molecule (CD59 blood group))
- CLU (clusterin)
- CP (ceruloplasmin)
- FMOD (fibromodulin)
- GGT1 (gamma-glutamyltransferase 1)
- GLA (galactosidase alpha)
- HP (haptoglobin)
- HPX (hemopexin)
- IGF2R (insulin like growth factor 2 receptor)
- ITGA2 (integrin subunit alpha 2)
- ITGB1 (integrin subunit beta 1)
- KNG1 (kininogen 1)
- LAMC1 (laminin subunit gamma 1)
- LAMP2 (lysosome associated membrane protein 2)
- LUM (lumican)
- PSAP (prosaposin)
- PTGDS (prostaglandin D2 synthase)
- PTGFRN (prostaglandin F2 receptor inhibitor)
- SCGB2A2 (secretoglobin family 2A member 2)
- SLC3A2 (solute carrier family 3 member 2)
- TMEM87A (transmembrane protein 87A)

Gene list: G76417NN
